Organism: Homo sapiens
Source: Enrichr library Rare Diseases AutoRIF Gene Lists
Set type: genes associated with a disease
Resource: https://amp.pharm.mssm.edu/geneshot/

Genes (159):
ADM, AFP, AGA, AGT, AKR1C2, AKR1C3, AKR1C4, AKR1D1, AMH, ARC, ARL6, ATRX, BAX, BBIP1, BBOX1, BBS1, BBS10, BBS12, BBS2, BBS4, BBS5, BBS7, BBS9, BCOR, BID,
BMP7, BRCA2, C3, CAST, CBLC, CCDC8, CDKN1C, CEP290, CGA, CHIA, CLDN16, COIL, CPT2, CUL7, CXCR4, CYP11A1, CYP17A1, CYP19A1, CYP1A1, CYP1B1, CYP21A2, DHH, DLL3, DMRT1, DNMT3A,
ECD, EGF, ERG, EVX1, FGF10, FGF8, FGFR1, FGFR2, FLNA, FZD1, G6PD, GATA4, GATA5, GLI2, GLI3, GSTM1, GSTT1, HCFC1, HES7, HNF1B, HOXA11, HOXA13, HOXA2, HOXA3, HOXA5,
HOXD13, HSD17B3, IFT27, IGBP1, IHH, INS, IRF6, KCTD1, KIT, KLF6, LFNG, LZTFL1, MAL, MAMLD1, MAP3K1, MARCO, MESP2, MID1, MIP, MKKS, MKS1, MMACHC, MTM1, NAA10, NIPBL,
NPL, NR0B1, NR5A1, OBSL1, PASK, PAX6, PCNA, PGK1, PIP, POMC, POR, PPP2CA, PRPS1, PRSS2, PRSS3P2, PRX, PRY, PTEN, PTER, PTN, RAD21, RAN, RECK, ROR2, RPL11,
SALL1, SDCCAG8, SF1, SHH, SKAP2, SMAD3, SNRPB, SNRPF, SNRPN, SOX10, SOX2, SOX9, SP1, SPECC1L, SRD5A2, SRY, STARD3, STS, TCF3, TFAP2A, TP63, TRIM32, TSC1, TTC8, WDPCP,
WIF1, WNT4, WNT5A, WNT7A, WNT9A, WT1, XG, ZEB1, ZFPM2

Gene set: Hypospadias familial
